Organism: Danio rerio
Source: Gene Ontology annotations
Aspect: biological process
Evidence codes: IMP mutant phenotype

Genes annotated directly (2):
- f11r.1 (F11 receptor, tandem duplicate 1): acts upstream of or within, IMP PMID:25119047
- rag2 (recombination activating gene 2): acts upstream of or within, IMP PMID:25042784

Further genes annotated to more specific terms (14):
ccl25a, cdca7a, chd7, cyria, ext2, extl3, il7r, mcm2, med24, ndrg1b, sart3, sema3d, tbx1, tcf21

GO term: hematopoietic or lymphoid organ development
The process whose specific outcome is the progression of any organ involved in hematopoiesis (also known as hemopoiesis) or lymphoid cell activation over time, from its formation to the mature structure. Such development includes differentiation of resident cell types (stromal cells) and of migratory cell types dependent on the unique microenvironment afforded by the organ for their proper differentiation.
Identifier: GO:0048534
Synonyms: haematopoietic or lymphoid organ development; haemopoietic or lymphoid organ development; hemopoietic or lymphoid organ development
Parent terms: is a animal organ development; part of immune system development
Child terms with annotated genes: spleen development (1); thymus development (14)
